Gene list: Monocyte (part 1 of 3)
Species: Homo sapiens
Database: Enrichr library Jensen TISSUES
Set type: genes or proteins expressed in a tissue or cell type
Resource: http://tissues.jensenlab.org/

Genes (7634):
IL16, CCDC117, PIH1D1, H3C4, MTCH2, RAB21, JADE1, AEBP2, DYNLRB2, MED29, POGK, PPP4R1, MBNL1, AP1B1, PGD, SHMT1, PBRM1, RPS9, RGS18, CLCN7, ELOVL5, GPR27, TMSB10, ACTC1, F11,
SLC4A1AP, DCDC1, SLC9B2, GYS2, YPEL1, LMTK1, EXOSC4, ZSWIM5, TOPBP1, MIEF2, API5, TIMMDC1, ACAN, MID1IP1, STXBP2, ATP6V1C1, GSTK1, CPB2, CTSC, FASTKD1, UGGT1, RXRG, BTBD10, TGFBR2, PSMG2,
GNAS, KLRC4, OR1L3, CDK5RAP3, GP1BA, SEPTIN9, AGK, APOH, LHFPL2, GSTM4, PAIP1, PPIL2, CCDC50, STMN2, ANKRD16, ERP44, CIT, NAT10, ITIH5, CDC34, ATP5MC3, CEBPB, TNC, CLUH, PRMT8,
PSMA7, TTLL6, FXYD6, COG8, BACE1, FAM162B, PTGDS, UBN1, CHD3, ESYT2, SLC4A11, EGR4, TMEM11, SHISA4, KCMF1, RUSC1, CENPBD1P, HMGB3, PF4V1, SYNJ2BP, NDUFS2, CLCN1, KIF21A, E7ENX8, TLN2,
MRPL47, CFHR2, SEC61A2, TPT1, PCGF3, ITPR3, R3HDM4, PGBD2, ABCE1, TLN1, ACSL5, UBE2E2, GALNS, DECR1, ATG9A, NAP1L1, HSPA4, SQSTM1, RAB5C, MCMBP, ATP5PF, SPATA31G1, FLNC, P2RX4, NDUFB11,
G6PC3, MYO5A, RRP1, SEMA4B, BRAF, MMP3, AQR, COPB1, LRP1B, STAT2, NDUFS3, LILRA4, CHMP5, ARRDC2, ACYP2, PITPNA, PRRC1, AZI2, YPEL5, CCAR2, APMAP, FGA, RGS19, ILF2, CEP170,
CREB1, COL28A1, STX18, SRPK3, GALNTL5, GATAD2A, TRIM51, RPL37, ARK2N, CYB5R4, IRF2, UBE2V2, GART, TARS1, GABARAP, EIF1AX, GGNBP2, CMC1, CCDC158, MTMR2, RPUSD3, LILRB4, KRT10, GNAI3, LRGUK,
FRYL, ERCC2, CNOT7, DGKE, WBP2NL, RPS6, TMEM164, EZR, CHRDL1, SUGP1, ZNG1F, PTDSS1, NMRK1, CRBN, SSX1, NCKIPSD, DNAJC7, SLC12A2, NUP205, CPNE5, ADCK5, ATP6AP2, TMEM183A, PLEKHB2, KLF16,
EAPP, LYRM7, ERP29, SERHL2, MEF2A, SNAP23, CD109, CHCHD3, RUVBL2, CASP10, USB1, CLNK, IFNGR1, PRKCI, NIBAN2, AFM, ME2, STK38, CAPS2, C1QTNF6, PSTPIP1, STK10, DSG4, EIF3A, SURF4,
VAMP3, NUP133, RGPD8, CYSTM1, LENG1, LITAF, DHRS4L2, NIT2, SFPQ, C1QA, CNTN1, KLF6, CDK2AP1, SLC2A6, NAA15, PLBD1, HECA, BCKDK, AKIRIN1, ALDH1A1, SYNE3, NAGPA, CARMIL2, WDR6, ACADM,
THBS4, PRMT2IP, BSPRY, CYBC1, PSD4, NUP153, HSPA5, SEC62, SARAF, APOBEC3A, RPL11, FYRD1, SEPTIN5, ZPR1, PSME3IP1, NDUFB6, ATRNL1, BTF3L4, YJU2B, AMN, DDX3X, AP3M1, MTPAP, TRAPPC3, PI4KA,
FTL, TNS3, CUL1, KIF13B, CFAP206, GDF5, PIN1, CTNNA1, SCLT1, BMI1, SDAD1, KM-PA-2, IFT81, CUX1, EGR1, NFAM1, F9, AGO2, DENND3, TMEM208, MRPL2, DBNL, MRPL20, MRI1, VPS26B,
STAT3, NIPA2, STAT6, GOLGA4, MAP1S, MRPL16, CLU, NCAPG2, FCAR, ATG101, LIG3, SDHB, CTNNBL1, SELPLG, VEZF1, WRAP73, PIWIL4, INPP5D, CAMK2D, MRPL42, MOGS, UBE2L3, MED10, KPRP, ACTBL2,
CXXC1, MRPS2, STX19, ADH5, CRAT, SARNP, SSR4, GIMAP1, ACTN2, PGRMC1, HARS2, WDFY4, PMM2, SYNPO, HACL2, NFKBIZ, MYD88, PLPP7, SLC31A1, FABP5, SRP19, BBS1, RSL1D1, CORO1A, DOCK2,
YWHAG, PNPO, FAM135B, PDPR, NDUFA2, ADCY7, MRPL17, CDC5L, PPP2R2C, MARCHF3, POLR3A, APC2, POC1B, SLC67A1, ARL2BP, CCDC85A, MBNL3, SIPA1L2, CCDC73, WIPI1, USP5, UCP2, PCBP2, FOXO1, USO1,
MAPK8IP3, CKMT1A, MRPS18B, CHP1, PTOV1, GDE1, ERF, FLNA, ABHD3, HINT1, SLC40A1, DSN1, BMAL1, PIGP, ING4, IFT25, ABCF2, DHFR, GLT1D1, TP53INP2, PIGS, SLC4A1, CHMP3, TSC22D1, CHST9,
NDUFA8, TIMM22, CAMTA2, CTNNB1, TRIO, RASGRP2, ZNF385B, HACD2, GPS1, CFAP298, STOX1, NLRC5, APOL2, GNA14, MDH2, STARD3NL, FANCI, GATAD2B, ABL1, H4C2, CDT1, SAMHD1, ASAH1, UGGT2, UBE3D,
GIMAP8, TBCB, CERS2, NFYC, INTS8, CHAMP1, POLR1A, H2BC12, XPO5, CHTOP, RPL9, PARP1, ACTR1A, WDR5, HPS6, CDK13, GNB3, ITPRIP, SLC7A6, SIGMAR1, KRTAP4-2, MAP2K3, DIAPH2, LARP1B, ARFGEF1,
GPR65, YWHAE, IKZF3, SLC35E2A, KPNA1, FNBP1, DXO, TPP2, PDE4B, NCSTN, SLC30A7, STAB2, GFM1, ADIPOR2, MARCHF1, CLEC3B, RUVBL1, IRF2BP2, EME2, FAM78B, LAPTM4A, CLEC10A, ATF4, TNFRSF10B, NDUFAF3,
SRFBP1, PRKCG, SRRM1, AGPAT5, ARL4C, COX6A1P2, HRNR, ZNF311, PRPF6, CHPF, TMF1, TFRC, PLAAT3, HMGCR, ABCA7, TELO2, PRUNE1, SUCLG1, ARK2C, TP53I11, INPP5E, NAGK, SHPK, TXN, DBR1,
GAB3, UMPS, CERS5, TPD52, LCMT1, DERL1, UNC5A, NLRP12, TLR6, ANKRD44, KRT27, DHX38, DIS3, RGS6, USP39, NUDT16L1, CHRNE, ELP1, CDC37, GSTT2, MMP10, ANGEL1, RNF157, SH3RF2, PLXNC1,
DNAJC11, DNAJC5, ANKFY1, CLN3, DDX39A, AFTPH, SCN1B, ZBED5, RNF114, DMXL1, CUL4B, NDUFB5, SLC25A20, SIRPB1, BRCC3, EIF4A2, KCTD21, GNPTG, NIN, GH2, RRAGC, PDE4D, CYFIP1, SLC25A6, SURF1,
PIGO, KRT2, GBF1, PDGFRB, POGLUT1, SERPINA4, LPO, ATXN2, PCLO, RRP9, DNAJC3, AK5, PGC, NGDN, TUBGCP2, BORCS5, RNF126, CFD, TMIE, EML3, FGFR4, QDPR, CD101, LENG8, GAS2,
TRIM33, PHGDH, DNAH5, SYNGR2, RAB8A, PCDH12, CD58, NEDD1, SEPTIN14, LRRC7, ARGLU1, MT-CYB, NUP58, RNF40, CHST2, CD59, HCK, IFI35, MCCC1, FOXO3, CYB5R3, CBX7, RPL26L1, FGFR1OP2, CD74,
GCN1, CEBPG, UNC13C, PLTP, FURIN, APOD, EPN3, EDEM2, R3HCC1, PLD1, AHSG, JAGN1, SKAP2, RBBP9, PITPNM1, FYTTD1, EIF2AK4, TMEM243, CLEC4F, AACS, GGT1, RBBP4, ATP6V0C, SPOPL, FEZ2,
SPIDR, UBE2N, TBL1Y, C16orf54, HID1, KIFC1, PAF1, KCNAB2, STAU1, DTX4, NSMCE4A, FAM3D, ICAM5, CD302, NAA10, MCOLN1, TIMM17B, RPS4Y1, HOXD1, SLC38A12, STOML2, ZNF423, CARMIL3, MX2, SLC24A1,
SOAT1, ROR1, HCFC1, COX6C, PTPN11, ZNF410, UBE2E3, VAT1, HLA-E, NUBP2, CUEDC2, EPS15, ABHD16A, PLA2G7, PPP5C, CPSF3, TSPY10, DNAJA1, SCGB1C1, ARRB1, MAPK14, NUTF2, CHLSN, CCDC59, TAB1,
WDR13, NLGN1, COX7C, PML, GNA11, SERINC1, PLEKHM1, RMDN3, BORCS7, ARMCX3, ZNF609, AIF1, GDAP2, SLAMF1, NUDT5, TMPRSS15, MYBL2, ZNF189, POTEG, SLC10A7, KDM1A, RELT, CEP350, HGS, FAM114A2,
NELFCD, CSNK1G3, ATOH8, RABGGTB, EIF4EBP3, TUB, SHC1, UCHL3, TSPY3, AHSA1, IARS2, ATP5F1B, IGF2BP2, CFAP58, PDAP1, PXMP2, NCAPH, YES1, COL12A1, BKGD, SLC12A4, ATP2A2, RUFY3, ATP11B, TLR4,
GTF2I, MARK3, KRT84, PEX14, MRPL50, WDR77, UQCRQ, SPEG, RBM8A, SH3BP1, ANAPC7, EXOSC3, ADAM17, KDM5A, SUPT16H, CTAGE1, ARHGAP27, MRPL18, RPL27, TLR8, HS6ST2, SOD2, OGA, TBKBP1, CFL1,
VGF, DENND2D, SUMF2, NUP214, MON1A, PPP2R2A, RANBP1, CCDC28A, F8A2, PAICS, LINC02089, RAB27A, TSPO, RNASEL, IFT80, METTL3, CIDEA, CYP2A7, TMEM140, BZW1, METAP1, ACP5, SDHAF4, FSCB, ELK3,
HOMER3, ARF6, SIK3, TIMM44, YWHAZ, TECPR1, SWAP70, VAMP4, UBE2E1, THEMIS2, COPS3, FMOD, TTF1, UTP15, RNPEPL1, H3C2, SENP3, PON1, ARHGAP24, RPL7A, RBM5, SND1, PGLS, TUBB1, MACF1,
MAP3K4, RTF1, ZMYM6, SPINT2, MCM6, NFKBIE, DIP2A, PINK1, H2BC5, C1QC, RNF130, SEC61G, PLPBP, CNDP2, PDHA1, RAB6C, RPL23A, PYGO1, EAF2, FAM174C, GNL2, SQOR, SERTAD1, SF3B6, NUCB1,
COPE, SNX2, ZNF24, PSMD10, TM9SF1, SNX11, NSFL1C, SACM1L, ZNF281, POLR2F, TEDC1, NDUFB2, PPCS, NDE1, HNRNPC, ABCD1, ATL2, ATAD3C, PPP3CA, ITGA5, LIN7C, SNX27, TMEM130, PSENEN, NUDC,
CFAP36, SAP18, NME1-NME2, LMNTD1, ETF1, SIGLEC5, PGS1, H2BC26, ZNF629, PLXDC2, ARCN1, ZNF7, REXO2, SLC61A1, P3H1, SPCS1, ANO8, C2CD5, RRAS, ORMDL2, HMGCS1, SORD, SERPIND1, UBR2, LSAMP,
ODC1, MUTYH, HK1, TFF1, SLC47A2, CPN2, TRIM25, DNAJC9, RBM17, PRKCA, RNASEH1, RNF138, EXOC4, GPBAR1, CCDC69, LAMTOR1, RHOT2, CTSD, TMPRSS13, C1RL, MPDZ, B4DUG6, FADS2, RANBP2, SERPINB8,
RFTN2, SSR2, HBA1, RAB11A, COQ8B, PPP1R9A, PUS1, CANT1, CPNE3, S1PR4, TUBA1B, AP1M1, NUF2, DHX8, APOBEC3D, BMP15, RPL23, ZMYM2, VPS39, TSC2, AKR7A3, ATP6V1E1, ARHGAP18, GTF2B, DOP1B,
MATK, MAGOHB, COMMD9, SF3A2, KNG1, CCDC182, EPHA6, MT-CO2, DUS1L, BNIP2, PYGL, TMX1, TASOR, ADCK2, LPAR1, RPS20, ATOX1, PRRC2C, SMYD2, LCT, PYCR1, PLEKHF2, EBP, STMN4, SYVN1,
GSE1, AZU1, VPS36, TOR1A, STAB1, ZNF146, SPN, DPP8, RGS3, MIB1, ATP5PO, PPP2CB, STAG1, NSL1, NHERF4, CLTRN, TOP2A, PLIN2, CDK5, NEFM, VNN1, SAR1B, SNRPA, XRCC1, NDUFC2,
ANKRD63, TATDN2, USP17L29, GTF2A1, EIF4H, MANBA, KPNA6, RBM25, RACK1, POGLUT3, MLEC, FHIT, EGFL8, AFAP1L1, FBXW8, COMMD3, CCNK, USP22, ZFP36L1, ALG10B, GOLGA2, JAML, TSEN34, MRPS5, CCAR1,
HSP90AB1, PRPF19, SGSM3, SNRNP40, KMT5C, WDR83, LRBA, KRT81, MFSD2A, PPP4R3A, NR2C2AP, WNK1, TICAM2, ERCC1, HOXA1, STRAP, CDKN1A, KLF14, LSM7, BICD2, DYSF, CCNY, NUP93, USF1, TEX261,
NCK1, PITHD1, CEP20, USP47, FRAT2, SNX25, NIPSNAP3A, LAS1L, DELE1, SLC9A9, VTI1B, F3, CRKL, SELENOS, MAN1A1, WDR44, AK2, LSM6, PGAP3, NELFB, PISD, TPM4, CMC4, RNF5, NINJ1,
IAH1, MYBBP1A, SMC3, TAMALIN, PLA2G2C, MPHOSPH8, SCAF1, MARCHF5, FRG1, ARHGAP17, PCGF1, ABCB5, TTC1, ANO5, WNK2, PLOD1, TBC1D9B, NEK9, EFCAB14, GALNT11, PLCG2, ETFB, SMARCD3, IKBIP, NYAP2,
FERMT3, PRKRA, PVR, ZNF546, NUB1, LIPM, CUTA, CIC, NPEPPS, PPFIA1, OAZ1, RCSD1, NDUFB1, ST6GAL1, ARMCX6, FAM8A1, AP1S1, EFHD2, NKIRAS2, PPOX, BCKDHB, CRY2, H2BC1, PEDS1, PTPMT1,
ILKAP, ANKRD35, TMEM63B, YEATS4, SLC19A1, CHD5, MARCKS, UQCRC2, DAPP1, DNAH12, SPATA16, WDR11, H4C9, IFIT5, CSNK1A1, TBC1D10C, CNOT2, SPART, AEBP1, CALHM6, SLC30A5, TFEB, WDR87, ARHGDIB, F10,
LMF2, LYRM1, USP17L30, RYBP, TCHHL1, CGN, TLCD3B, MYLIP, RBM12B, SLC25A31, BIRC6, BNC2, PARP8, KLF4, SPTLC1, RTN1, RPL10A, ITGA2B, CRK, NTAN1, FNDC3B, EXOC6, TAOK1, IL6ST, PHC2,
TBC1D22B, CUL2, DCTN2, HSPA12B, MAN2B2, CD6, DHX9, G6PD, RPS21, WDR17, HDAC2, RNF111, CENPC, RFX5, RMDN1, F8A1, TRAPPC2, RAB3A, OR10G7, CASP8, MFN2, PSIP1, HERC4, MND1, NRAS,
ATXN2L, RTCA, TLE1, TANK, TTR, VDAC1, SRP14, SLC44A2, HMX3, UPF3B, RHOT1, ALAS1, WDR26, TIMM13, ITM2C, LEMD3, SH3GL1, SNURF, PLD4, DDX42, ZC3H7A, TBC1D13, MRPS23, MPO, SLC12A6,
TUBB2A, DTYMK, NUTM2F, DGUOK, PSMB9, B4GALT1, CCDC136, MT-CO3, BIN1, DDX41, ITGB1, GSTM1, PXK, GPAT3, NPC2, MAP3K11, CILP2, SS18L2, PLEKHG5, NINJ2, CSNK2A1, SLC27A4, BLTP1, PDLIM2, PSMA4,
NDUFA7, MARS1, SRL, EIF3I, MEPCE, SUMO1, IFIT1, PDHB, TMEM9B, MGAT1, SMTNL2, DENND10, IDH1, SPTBN4, INPP4A, VPS54, BCOR, SLC35B2, PRDM4, SRPRB, CPTP, LMBRD1, POLR2L, SLC7A7, PRKD3,
TLK2, RAP1GAP2, CPN1, KCNS1, WAC, ZNF823, SMS, LSM10, CFAP43, FAM53C, CARHSP1, ANAPC15, RNF19B, GSK3B, HDGFL2, ARFGAP1, DOK2, SEC11A, STIM1, ADAM10, CD81, SART1, STX6, EPN1, PILRB,
NCAM2, SRSF3, ABHD14B, AQP9, RDX, NIPAL1, RBMXL3, PTEN, CCDC22, NFATC3, RASEF, ZNF768, CARM1, RB1CC1, MCF2L, TXNDC12, PCSK1N, PAM16, PPP1R13B, NRIP1, INF2, LPXN, SERF1B, PSMD5, SCAF4,
TCEA1, SKIC8, MRPL24, RPL35, VPS26A, PFDN4, ABL2, GGPS1, UBXN1, TTC19, RBFOX2, TIMM50, SPDYA, PPIF, ABCC11, RFXANK, SRRM2, ESD, IGF2R, C1orf87, ERGIC1, PER3, COL16A1, RAB3GAP1, DHRS7,
MAN2B1, CDC123, DGCR2, BTAF1, CIZ1, AIP, RRS1, SPG21, IRAG2, THYN1, ITPA, OSTC, MCM3, EIF4G1, GBA1, FBXO8, TFIP11, SLBP, KRT33B, GLS2, SEC61A1, TACC1, CLPTM1, ACSS1, H2BC18,
PRSS54, WDR73, PTAFR, DDX46, DOCK9, SEMA4A, LAMTOR3, REPS2, MRPS18A, SLC37A2, UQCRH, PUM2, NRP2, WSB1, XRN1, ENGASE, RHOB, SLC43A3, CHERP, BRPF1, TBC1D15, CHUK, MECR, ZNF692, S100A13,
CCDC25, CUTC, PPP2R3A, MKRN2, TIPE2, PGGT1B, FGD1, AS3MT, ACTL6A, BPI, BAX, NAA50, METTL22, RTN4, SEPTIN10, KIF23, KRT14, ADIPOQ, SHANK2, SLC44A3, IDH3A, CD63, CSDE1, PPT1, NAMPT,
YWHAH, MYLK4, TPM1, ILK, MCL1, UBE2I, PLOD3, FOSL2, SRCAP, VAMP2, PTPN23, ATP8B4, ZC3HAV1, CRY1, ATP5F1D, OAS2, HTATIP2, CLASP1, ESF1, BTN3A1, ARHGAP25, DOCK3, VAC14, TRAPPC13, SLC28A1,
PPP6C, GIMAP5, CDK2, PTPRG, SIN3A, ALDH3B2, PRMT9, TRIM21, PLCD1, MYL12B, XPNPEP3, TET3, NUDT19, NUP88, IDI1, NOMO2, AMFR, HS3ST3A1, ATP5MC2, CLIC1, TMEM44, ADAM15, WDR45, FAM124A, CDK17,
RSPH10B2, SCRN3, TLE2, FCGBP, RHD, NAT16, FDPS, MRPS27, NEK7, H2AC17, BPNT2, RALGAPA2, AMZ2, SETDB1, SDHD, FOXK1, MICB, ZNF704, TOR3A, GANC, RPL4, EIF2S1, ZZEF1, SAMD9, RCL1,
BTN3A3, SARS1, SLC25A18, URB1, RMDN2, CIAO2A, PCBP3, NOAZFP, PEBP1, UBE2V1, SUGCT, GLMN, EEIG1, AGPAT3, KRT35, ADRA2C, WARS1, SELENOK, CTSA, SEC31B, GLIPR2, SLF1, GRINA, GSDMD, GABPA,
EHD1, GAREM2, TDP2, CPSF4, ARHGAP30, DDB1, MTOR, MOB3A, AAK1, POLD1, PPP1R8, H1-0, MNT, USP24, TXNDC5, GNA13, ARAF, SHISA3, EHD4, TIAL1, NMB, H2BC3, F12, LMO4, ZNF148,
SET, TAF15, MAPRE1, ADGRF3, ASCC1, BAK1, POLD3, PPP6R1, GINM1, RPL3, ATG4B, KBTBD2, TIGD4, YDJC, MISP, ACTN4, ZBTB48, CDC16, TAOK3, CTSG, KMT5B, PLGLB2, VPS37A, TM2D2, SLC25A17,
BAG6, ARF4, SNRPB, TXNL1, IFT27, H3C6, CHORDC1, ADO, H4C3, FRAT1, VPS33B, LAPTM5, CRYL1, LRRC47, CCPG1, NFATC4, APOC1, TBC1D24, FCER1G, GSPT2, VIM, CCDC110, RAB11B, PREX1, UROS,
PSME2, NRDC, TMC6, PMPCB, ANXA7, GALNT1, POTEF, IFFO1, LYPLAL1, TSLIG1, PTGER2, SDHAF1, COLGALT1, SNRPA1, PFKFB3, PSPC1, OSBP2, COL5A2, KLHL2, KYNU, TP53BP2, MFGE8, MSRB2, TOM1L2, CTCF,
TBC1D9, PRDX2, EMC3, UIMC1, ESYT1, GK, CCL5, NOP9, PGAM4, ZC3H6, HAGHL, G3BP1, MARVELD3, NTPCR, RBM26, ZDHHC6, IKZF1, PIANP, CD99L2, FNTA, KIAA1586, PPP1R12A, HRG, VASN, TLE5,
IQSEC1, CORO7-PAM16, ASAP1, RSPO2, C1QB, EXOSC10, RAB31, ARHGAP21, APOE, PPP1R21, TAGLN2, CACNB3, IFI30, RAB43, PARPBP, MYOF, UBA5, MYG1, SCAMP4, GPR183, PPP2R5E, ZC3HC1, ARHGDIA, TM2D1, MPDU1,
GTPBP1, NSMAF, RPS12, NUAK2, CLIC4, H4C13, XPC, SPAG16, ORAI3, PLEKHO2, RPS6KA3, GPCPD1, LIPJ, SLC6A17, GRSF1, METTL9, LMAN2, ELP4, TOR2A, AKT3, CHD4, C1S, PSME1, RPL37A, NUCB2,
ARFGEF3, FHOD1, ACVR2A, PCNP, IFITM2, PRICKLE2, IL4I1, DNAH2, TMOD2, GAPVD1, AHNAK2, CTNND1, C8orf44, RPS4X, MRPL39, RIOK3, S100A10, KIN, LIPA, SLC37A3, GRIPAP1, CCDC180, ROCK1, POLR2D, MOB3B,
CALCOCO1, ARHGEF10L, BDH2, HDLBP, ATP1B3, PRKAR1B, CYP1B1, FBXW9, NRAP, SMU1, CALM1, GIMAP7, SMARCE1, STX7, MRPL45, TMEM154, SFT2D2, NRDE2, CYTIP, PNMA1, CAD, COQ2, DPAGT1, PSMD13, NAP1L4,
MTPN, GRHPR, PARVA, MTARC1, AKNA, UBXN7, HSPE1, JUN, UBP1, EIF2D, SNX29, UBA7, GKAP1, MAGOH, RPRD1B, MIOS, SART3, POLR2E, ANKRD42, BST1, TOMM22, STIP1, PTK2B, DDAH2, LMNB1,
IL2RG, CDKL3, RNF6, NCKAP1L, EDRF1, SKA2, RREB1, KPNA5, USP17L21, MSRB1, SNAPC5, THAP12, TCF7L1, SRSF2, SRSF1, ATOSA, MYADM, OGFR, NRGN, CCNI, HSBP1, C16orf78, TGIF1, FPR1, COMMD8,
RALA, PIP4P2, STX8, MYO9A, BMP2K, ARRDC1-AS1, H2AC11, MAGT1, MYO7B, TNK2, ARSA, NUP210L, DDIT3, CKLF, EED, JUNB, SLC2A3, NSF, H2BC11, NFS1, FAM3C, PLEKHO1, L1CAM, CASP4, OSGEP,
MEF2C, GIMAP6, RNF123, ERMP1, CYB561D1, KMT2E, DNAH8, GNAT1, GAA, TRIT1, TMEM131, GRB2, DLST, H2BC6, STS, FKBP1A, SPG11, SLC39A11, GTF2H5, RASA1, PRDM11, KLHL9, EPPK1, MYL12A, ECH1,
SLC25A13, IL17RA, CLK2, YKT6, GOLPH3L, KIF2A, PRPF38A, CNEP1R1, SRRD, RABEP1, HPSE, ASGR2, CIAO2B, MROH1, TNPO2, HGFAC, MFF, EDC4, NUDT21, ECHS1, SAMD11, AOAH, JOSD1, SMAD3, CLIP2,
CYP4F2, SLC75A1, ZNF547, ARV1, HNRNPA2B1, KRT28, RBMX, RAD23A, XTBD1, RGPD4, AMBP, ADAM8, CCDC6, FBP2, GTF3C2, CSNK1E, TUBA3C, HAUS4, ST8SIA6, BAG4, NUP54, CCDC12, PAFAH1B2, MPV17, AKIRIN2,
SSBP2, BIN2, RPL13A, SAA4, SRA1, MAP4, VLDLR, TEX10, FLOT2, TDRD3, IQGAP3, MTMR14, BNIP3L, LY6E, SELL, RAD50, SRF, SNRPD3, VPS18, SSC5D, SEC24C, USP13, CREB3L3, TRPV6, GSTT1,
RBBP6, PDHA2, BABAM2, MON1B, RYK, NUP62, RAB10, WIPF1, UQCR10, C7, HNMT, CMTM6, ARHGEF6, MRGBP, SLC36A1, FRMD5, ACSF3, CHMP1A, LBX2, PAPSS1, GPC3, CCDC30, ACSL6, CMPK2, PRPF40A,
HELQ, PDXP, MALT1, C5, EXOC3, RASAL3, GCLC, GCDH, GNL1, PER1, SMAD2, KLHL23, LRP10, CDC40, MYB, FGD2, TM6SF1, MTX2, NBN, ATP6V1F, EPB41L2, HNRNPAB, PPP1R18, FIP1L1, RTRAF,
PDIA5, H1-10, DECR2, HLA-DQA1, C17orf75, NOL12, IMP3, ZNF428, WASHC4, CTSZ, ANAPC5, ID2, DDX4, PCYOX1, LYZ, RING1, USP17L28, GALT, BEX4, QKI, PCYT1A, UNC13D, TMED2, PAG1, ELL,
PSMD1, REEP3, CMPK1, MBIP, ZNF678, SPG7, TBC1D10B, OCIAD1, DDX39B, ABHD10, FRK, CDC42EP1, IL23R, RUSC2, MYCL, ZNF791, PRDX6, AP2B1, SACK1B, PDP1, NIPSNAP1, RAD52, CAPG, MYO10, VPS28,
ATAD3B, PTRH2, UBE2NL, TERF1, GGA1, CYBA, NDUFA10, VPS37B, PPM1K, FN3KRP, MYL6, SYNE1, CDK10, ALG6, COL6A3, GYS1, MESD, PLGLB1, MGAT3, YME1L1, EIF3G, TAGAP, TLE6, PRKAG2, ANXA4,
STX4, LZTS1, RHOF, LY96, SERBP1, SCAPER, PLEKHA7, NAXE, ANKRD52, RBMS1, ENTR1, EXOC3L2, RPS3, COQ9, SPHAR, TOR1AIP2, H1-5, CT45A1, EIF2B1, PLSCR3, TYMP, ATP11A, PRRC2A, B4GALT5, PPM1B,
GGCT, MPST, TUBB8, POLR1C, RBL2, ZNF687, BBC3, METTL26, PHYHIP, PNKD, MYLK3, CASP3, COASY, PRELID1, IDI2, ENKUR, NRSN2, CDHR3, STRIP2, PNISR, ZNF75A, TMEM126B, CEP63, SMARCA5, SH3GLB2,
PSMD7, BBS2, TRIM26, DNAJB1, BLVRA, APEH, HERPUD1, THUMPD1, TIMM21, ATP2B2, C8orf33, WDR37, NBL1, ZNF605, MLST8, REM1, RPL13, ALDOA, AAR2, MED13, EXOC7, SUB1, HOOK3, KIF13A, PHLDB2,
PDCL2, PPIB, MRPS15, ATP8A2, SLC30A1, SLCO4C1, UNC50, PLCL2, AP4M1, GEMIN6, TUT4, HTRA1, FAM21D, NUDT9, BAHD1, MICU2, RFC3, BTBD2, CASZ1, FBXL3, RPL36A, ACOX3, AGPS, VTA1, SIPA1,
LRRC75A, SNRNP200, ERH, VNN2, NENF, XPA, CD99, JMJD6, APLP2, ZAP70, PLCD3, KAT8, RNF167, KIFBP, GLG1, CDK7, PA2G4, YIPF2, MRPL57, ZEB2, TDRD9, HAPLN1, SFSWAP, TCF4, MTMR9,
RB1, SYT4, ZW10, DPY19L4, PXN, OSTF1, ZFAND4, TICAM1, EEF1A2, MON2, PUM1, SH3BP5, DOCK7, ISY1, HCLS1, HNRNPH3, THOC3, ALDH1L1, TBL1XR1, C1QBP, ALAD, LRRC25, FAM32A, RPL18, FUT7,
NAALADL2, DDX59, ERCC3, ADI1, RHEB, SYNE2, CDC23, LMO2, PMAIP1, TMBIM6, KRT3, AHSA2P, FASN, DAXX, CPNE1, CARD16, ATXN3, GAPDHS, LSM3, RARA, ARPC5, INPPL1, UNC80, DDX60, DES,
SERPINA10, AVL9, CHMP6, CLDN15, ZNF280D, SRSF7, TBC1D5, RILPL1, ARPC2, CRTAC1, USP4, DNM1, TPRKB, CTNS, CSRP1, AADAT, CUL3, CPNE7, FCN1, DMWD, CPD, MAP2K2, NIF3L1, CDC50B, RAPGEF2,
MKNK2, EREG, PDCD10, HPCAL1, RAB27B, STRN, TXNDC17, CTBS, LILRA5, ARPC5L, THOC1, CMTM3, DMGDH, ZSCAN22, H2AC4, IFNAR2, RPL5, MRPL53, MAN2A2, NFATC2IP, NLRP3, DYDC1, PTGES2, HARS1, PNRC2,
GRTP1, ARHGAP45, NOP53, PRSS23, CNGB3, ENSA, NDST1, TSNAX, MAP3K10, CIAPIN1, HIP1, CPOX, RASA4B, PRP4K, TECR, DUSP7, CTSB, UBXN4, SPMIP5, SSB, VMA22, DTNBP1, CT45A6, RFK, BANF1,
GALNT5, C2orf15, IFIT3, H4C11, CXCL16, ACOT8, PID1, TMED5, ETS2, AKR1B1, ANKAR, IER3IP1, FECH, ATP5PD, ARL5A, NAPRT, CKAP4, EEF2, LXN, ETV7, OSBPL11, ATOSB, LILRB1, FAHD2B, ARFGAP3,
FDXR, SEMA3F, CYBB, CSF1R, MAP2K6, MRPL38, ASNSD1, SLC26A9, DUSP6, APP, SINHCAF, GET4, MED15, SCNM1, SCAMP2, GPN3, TUT7, TMEM59L, DAW1, POLR2J3, C3, MRPL23, DUOX1, CYFIP2, UBAC1,
B3GAT2, TMPRSS11A, LAP3, RPL31, GLRX, TBL2, ALKBH5, EMILIN2, KCNG4, KHSRP, GLB1, JAK1, HEBP1, MCRIP1, APOA1, LTBR, NEDD9, PCM1, MAPK8, TSPAN4, DNM1L, MCRIP2, SNF8, TMEM14B, TMEM254,
ANKRD13A, SLC22A9, PLCXD1, STAMBP, TFDP1, SERPINF1, HADHA, KLK1, CTAGE4, RCBTB2, HNRNPUL2, ACSBG1, TARS3, PSMD14, TP53, CD52, SULT1B1, KRR1, CYGB, COMMD6, VDR, ECHDC1, MSANTD3-TMEFF1, LAIR1, KCNN4,
AAAS, MAT2B, BBLN, FSTL5, VAMP7, CFAP52, MT-ND3, RBP7, GALNT7, MBD6, CSTF3, KDR, NIPSNAP2, RPL14, PKM, MTMR10, LSM4, PCDH10, TOMM20, MRTO4, PLS3, RWDD1, PTPRK, WASHC2A, MGST2,
LUM, TSC22D4, GUSB, SH3KBP1, CHD1L, XPO6, PREP, USP10, ATG5, CKAP5, IVD, ABRACL, TMEM222, NAE1, ARL6IP1, P4HA1, ORMDL1, PACSIN2, SRRT, DYNC1LI1, ATG7, TAF1D, MOSPD2, PI4KB, PDIA4,
CORO1B, FKBP2, FOXRED1, DSCAML1, FSD1L, ZDBF2, LINGO3, BSG, AGBL2, RAB19, FOXJ2, TBL1X, ANAPC13, MGAT4B, ZIM3, PIK3C2A, COTL1, UFM1, GPSM3, DCTN1, ZNF230, ATP6V0B, ATP12A, SGK1, EIF6,
TSTD1, DIRC1, MEAF6, MAFG, PAFAH1B3, UBR4, WNT3A, THBS1, STAT1, IKBKB, KCNAB3, FXN, ANXA1, PURA, RIMBP2, ZNF185, PRAP1, WDR81, STPG4, CAPN1, BACH1, TAF11, UBXN6, ATP6V1G1, DCUN1D5,
ORC4, MBD5, DARS2, TRAPPC14, PLSCR5, GNA12, CCNG1, NFU1, TSPAN13, MRC2, SNX9, HSPA14, ASIC4, MCUB, CLC, PEX16, CROT, RAB3IL1, EXOSC9, FAT4, EIF4B, ZNF444, POM121C, EPB41, CLEC7A,
MAPK1IP1L, LMOD3, UBL7, VCL, XPO7, ICAM1, PTPN12, BOLA2B, FMNL3, PHF21A, BAIAP2, PPIAL4C, TMEM219, EIF4EBP1, MCCD1, SELP, ULK4, SETX, CHST15, RGPD6, CPNE4, DTD2, KDM3A, NDUFV2, WASHC5,
TAF7, GPX4, HTATSF1, GGA2, RHOA, RNASE3, MINDY1, HES1, EFCAB13, PSEN1, TES, FAH, PER2, NUP98, WBP11, GTF2F1, PRR14, CARS1, RHOU, CHN2, GRAMD2A, PRUNE2, PIK3CB, UROD, RPL32,
RABL3, FAM120B, RPL38, FUNDC1, PEAK3, CCDC124, NDUFS5, MPG, PIBF1, N4BP1, SUGT1, DHX15, HBA2, CST3, PIK3R4, MYO1F, ZMYM4, GPAA1, RPL22, UTP3, CCT4, HRAS, CREM, CCS, INTS13
